Phenotype: abnormal copulation
Species: Drosophila melanogaster
Database: FlyBase phenotype annotations (phenotypic class, or the anatomical structure affected)
Description: Phenotype that is any abnormality in copulation (GO:0007620). 'copulation' is defined as: 'The act of sexual union between male and female, involving the transfer of sperm.'
Identifier: FBcv:0006000
Synonyms: copulation defective
Parent terms: is a abnormal mating behavior
Child terms with annotated genes: increased rate of copulation (1); decreased rate of copulation (4)
Aspect: phenotypic class

Genes whose perturbation gives this phenotype (8):
- Dsk (Drosulfakinin): Dsk<attP> (recessive) PMID:35475782
- nAChRbeta1 (nicotinic Acetylcholine Receptor beta1): nAChRβ1<Δex5> (male) PMID:34849910
- nAChRalpha1 (nicotinic Acetylcholine Receptor alpha1): nAChRα1<KO> (female) PMID:28049707; nAChRα1<KO> (male) PMID:28049707
- Pka-C3 (Protein kinase, cAMP-dependent, catalytic subunit 3): Pka-C3<d> (male, recessive) PMID:29410515
- GluClalpha (Glutamate-gated chloride channel subunit alpha): GluClα<unedited> PMID:39231215
- e (ebony): e<1> PMID:39489492
- Ccn (Ccn): Ccn<MI03160-TG4.un> PMID:36602539
- CCKLR-17D3 (Cholecystokinin-like receptor at 17D3): CCKLR-17D3<attP> (recessive) PMID:35475782

Further genes annotated to more specific terms (5):
- CG4045 (uncharacterized protein)
- w (white)
- Ptth (Prothoracicotropic hormone)
- CNT1 (Concentrative nucleoside transporter 1)
- tut (tumorous testis)
